Transcription factor: ZNF630 (zinc finger protein 630)
Species: Homo sapiens
Database: ChEA3, ARCHS4 co-expression library
Content: the 300 genes whose expression follows the factor's most closely across public RNA-seq samples

Co-expressed genes (300):
TCF23, PKD1L2, U2AF2, FOXL2NB, HCAR1, TMEM105, ZNF716, ZNF713, NPFFR1, SPATA6L, KIR3DX1, ATXN7L3, ZBTB8B, PPP5D1P, CABP4, OR7D2, MOGAT3, HNRNPL, HDGF, FAM221A, ZNF793, AP4S1, ZNF774, NOP9, NACC1,
PDCD6IPP2, PRPF19, BAG6, ZNF891, UPF1, ATP1A4, TRIM73, IZUMO2, ADGRD2, LHFPL5, OLA1P3, TMEM213, PRRC2A, OTUD6A, NFE2L1, SZRD1, GANAB, ZNF674, AMD1P4, TAOK2, ZNF568, CA5A, AK9, GTF2IRD2, MRLN,
PCDHGA8, NXNL2, CATIP, GTF2IP7, NUGGC, ASPA, PCDHB1, C5AR2, CATSPERG, TSLIG3C, CATSPERB, BLTP2, HNRNPUL1, ACOXL, SLC30A2, PRKCSH, YBX1, ZNF665, MORN3, RAB35, GNB1, TOGARAM2, LRRC59, IGFL4, EEF2,
NELFB, MOGS, ISY1-RAB43, F2RL3, KIF6, TMEM266, PDE4C, MCF2L2, MINK1, PCDHA4, EIF4G1, TMEM236, APH1A, ZNF385C, USP5, CFAP92, NIM1K, KCTD19, CCDC122, SH3BP5L, ARSG, USHBP1, FAM168B, TRIM28, LINC02210,
MRPS17P1, EFCAB6, CEACAM22P, GCN1, SLFN12L, BCAS4, PDZD7, PBX2, ZNF382, PLEKHD1, RAD23B, KDM5C, SNX29P2, SMG5, EPPIN, GALR1, TSPAN10, STMND1, INO80C, ZDHHC15, RGPD5, HTRA4, INTS1, CYP27C1, SFXN2,
HIRA, MTND4P30, CFAP221, TLCD2, INPPL1, LMNB2, POU5F2, INSL6, DAZAP1, HYKK, CLUH, CHRM5, ZNF556, SNRNP70, TIGD1, PRR19, HTN1, SBF1, GSTO2, GRM6, AKT1, CENPB, KCNV1, ACIN1, CHMP4B,
CNR2, TFAP4, CDC42BPB, MYH9, CFAP69, GLB1L3, PCDHA10, MGAT4B, SLC26A8, CARM1, ZNF785, IDO2, SH2D6, PCDHA9, ACTG1P9, PCDHGA6, PPP6R1, POLN, PPP1R9B, TPTE2P2, ZNF383, VARS1, FBXO48, ZNF554, TRAPPC2,
RNF222, ZNF626, IAH1, P2RX5-TAX1BP3, LRRC57, SLC52A1, FBXW10, ARF3, RHBG, PTGES3L, HDLBP, ZBTB8A, CA5B, PSPN, ZNF99, UBTF, GYG2P1, FBXL19, PAAF1, ASB18, BNIP3P37, IPO7, FLII, DRC8, LRRC36,
PES1, PIGP, TPH2, KPNB1, HNRNPUL2-BSCL2, ACBD7, ABCA9, PTGR2, DNAJC5, SSRP1, HNRNPUL2, ZNF835, PCBD2, ZNF667, MAZ, RNFT2, LASP1, PDE11A, NMNAT1, CIC, GLYR1, RGSL1, LRRD1, MAS1, PLA2G4C,
P4HB, STPG1, IARS2P1, ACKR2, UBE2Q2P2, SDF4, TRAF7, DVL1, ZNF557, ERF, FAM227A, KCNJ5, TCAF2, LRRC74B, FAM120A, ZNF442, ANAPC2, GTF3C1, METTL6, FER1L5, PINLYP, ZNF8, PATE4, CSNK1G2, NUCB1,
NDE1P2, NR1I3, CYP4F8, XKR5, MTND3P3, CFAP74, LDHAL6CP, PKM, BEAN1, MTA2, WDR1, EFCAB5, ZNF969P, ARHGDIA, ZC3H7B, PLIN5, SPIRE2, TMEM68, KLC3, ZNF829, ZNF598, ZNF486, ACOT11, GSTT4, NICN1,
HELB, YKT6, TRPV3, NMTRS-TGA3-1, IGHD1-1, IGHD1-14, IGHD1-20, IGHD1-26, IGHD1-7, IGHD1OR15-1A, IGHD1OR15-1B, IGHD2-21, IGHD4-11, IGHD4-17, IGHD4-23, IGHD4-4, IGHD4OR15-4A, IGHD4OR15-4B, IGHD5-12, IGHD5-18, IGHD5-24, IGHD5-5, IGHD5OR15-5A, IGHD5OR15-5B, IGHD6-13
